Organism: Drosophila melanogaster
Source: FlyEnrichr library GO Biological Process 2018
Set type: genes annotated to a Gene Ontology biological process

Genes (11):
- ND-39 (NADH dehydrogenase (ubiquinone) 39 kDa subunit)
- dare (defective in the avoidance of repellents)
- Coq4 (Coenzyme Q4)
- Coq6 (Coenzyme Q6)
- Coq2 (Coenzyme Q biosynthesis protein 2)
- Coq9 (Coenzyme Q9)
- Coq7 (Coenzyme Q7)
- Coq5 (Coenzyme Q5)
- Coq8 (Coenzyme Q8)
- CG9410 (uncharacterized protein)
- heix (heixuedian)

Gene list: ubiquinone biosynthetic process (GO:0006744)
